periventricular nodular heterotopia 6
Rattus norvegicus, Alliance of Genome Resources disease annotations

A periventricular nodular heterotopia that has material basis in heterozygous mutation in the ERMARD gene on chromosome 6q27.

Identifier: DOID:0061269
Synonyms: PVNH6
Parent terms: is a periventricular nodular heterotopia; is a autosomal dominant disease
Evidence codes: IEA electronic annotation

Associated genes (1):
- Ermard (ER membrane-associated RNA degradation): implicated via orthology, IEA based on ERMARD (Hsa)
